# small lens

Organism: Mus musculus
Source: Mouse Genome Informatics, Mammalian Phenotype annotations of single-gene genotypes

reduced size of the transparent structure of the eye responsible for focusing light rays

Genes whose perturbation gives this phenotype (50):
- Aca71: Aca71/?
- Apaf1 (apoptotic peptidase activating factor 1): Apaf1<Gt(IRESBetageo)XIX18Pgr>/Apaf1<Gt(IRESBetageo)XIX18Pgr> PMID:9753320
- Camsap3 (calmodulin regulated spectrin-associated protein family, member 3): Camsap3<tm1a(EUCOMM)Wtsi>/Camsap3<tm1a(EUCOMM)Wtsi>
- Crim1 (cysteine rich transmembrane BMP regulator 1): Crim1<Gt(KST264)Byg>/Crim1<Gt(KST264)Byg> PMID:17106887
- Cryaa (crystallin, alpha A): Cryaa<tm1Wawr>/Cryaa<tm1Wawr> PMID:9023351; Cryaa<tm1Wawr>/Cryaa<+> PMID:9023351; Cryaa<L1N>/Cryaa<L1N> PMID:16799046; 3 more
- Cryab (crystallin, alpha B): Cryab<tm1.1Ady>/Cryab<tm1.1Ady> PMID:21445271; Cryab<tm1.1Ady>/Cryab<+> PMID:21445271
- Cryba1 (crystallin, beta A1): Cryba1<tm1a(EUCOMM)Hmgu>/Cryba1<tm1a(EUCOMM)Hmgu> PMID:26863613
- Cryba2 (crystallin, beta A2): Cryba2<Aca30>/Cryba2<+> PMID:21212184; Cryba2<Aca30>/Cryba2<Aca30> PMID:21212184
- Crybb2 (crystallin, beta B2): Crybb2<0377>/Crybb2<+> PMID:18385073; Crybb2<0377>/Crybb2<0377> PMID:18385073; Crybb2<tm1Itl>/Crybb2<tm1Itl> PMID:18719080
- Crygc (crystallin, gamma C): Crygc<M1Sbao>/Crygc<M1Sbao> PMID:20686773; Crygc<M1Sbao>/Crygc<+> PMID:20686773
- Crygd (crystallin, gamma D): Crygd<K10>/Crygd<K10> PMID:15037589; Crygd<K10>/Crygd<+> PMID:15037589; Crygd<L23>/Crygd<L23> PMID:17652744; 1 more
- Cryge (crystallin, gamma E): Cryge<Elo>/Cryge<Elo> PMID:7215463
- ec: ec/ec PMID:13969965
- Ercc2 (excision repair cross-complementing rodent repair deficiency, complementation group 2): Ercc2<Mhdarco15>/Ercc2<Mhdarco15> PMID:25951169
- Fgf9 (fibroblast growth factor 9): Fgf9<Aca12>/Fgf9<Aca12> PMID:21858205; Fgf9<Aca12>/Fgf9<+> PMID:21858205
- Fign (fidgetin): Fign<fi>/Fign<fi>
- Foxc1 (forkhead box C1): Foxc1<tm1Blh>/Foxc1<tm1Blh> PMID:10395790
- Foxe3 (forkhead box E3): Foxe3<dyl>/Foxe3<dyl> PMID:10652278; Foxe3<tm1Pca>/Foxe3<tm1Pca> PMID:17064680; Foxe3<dyl>/Foxe3<tm1Pca> PMID:17064680
- Gas1 (growth arrest specific 1): Gas1<tm1Fan>/Gas1<tm1Fan> PMID:11456441
- Gja8 (gap junction protein, alpha 8): Gja8<tm1Paul>/Gja8<tm1Paul> PMID:9813099; Gja8<tm1(Gja3)Tww>/Gja8<tm1(Gja3)Tww> PMID:11786642; Gja8<Aey5>/Gja8<Aey5> PMID:11846517; 3 more
- Gje1 (gap junction protein, epsilon 1): Gje1<Mhdaaey12>/Gje1<+> PMID:18385072; Gje1<Mhdaaey12>/Gje1<Mhdaaey12> PMID:18385072
- Hip1 (huntingtin interacting protein 1): Hip1<tm3Tsr>/Hip1<tm3Tsr> PMID:14998932
- Hsf4 (heat shock transcription factor 4): Hsf4<ldis1>/Hsf4<ldis1> PMID:15343150
- Jag1 (jagged 1): Jag1<Ndr>/Jag1<Ndr> PMID:29162437
- Lgr4 (leucine-rich repeat-containing G protein-coupled receptor 4): Lgr4<Gt(LST020)Byg>/Lgr4<Gt(LST020)Byg> PMID:18424556
- Lim2 (lens intrinsic membrane protein 2): Lim2<Gt(OST98930)Lex>/Lim2<Gt(OST98930)Lex> PMID:17251442; Lim2<Aca47>/Lim2<+> PMID:21617753; Lim2<Aca47>/Lim2<Aca47> PMID:21617753
- Lss (lanosterol synthase): Lss<em1Zhaol>/Lss<em1Zhaol> PMID:34926465
- Maf (MAF bZIP transcription factor): Maf<tm1Gsb>/Maf<tm1Gsb> PMID:10603348
- Meis1 (Meis homeobox 1): Meis1<tm1Ngc>/Meis1<tm1Ngc> PMID:14713950
- Mip (major intrinsic protein of lens fiber): Mip<Cat-Fr>/Mip<Cat-Fr> PMID:5786866; Mip<Cat-Lop>/Mip<Cat-Lop> PMID:7333462
- Mp (micropinna microphthalmia): Mp/Mp<+> PMID:24348270; Mp/Mp PMID:24348270
- Msx2 (msh homeobox 2): Msx2<tm1Rilm>/Msx2<tm1Rilm> PMID:22503753
- Ncoa6 (nuclear receptor coactivator 6): Ncoa6<tm3.1Jxu>/Ncoa6<tm3.1Jxu> PMID:20484573
- Nectin3 (nectin cell adhesion molecule 3): Nectin3<tm1Ytk>/Nectin3<tm1Ytk> PMID:21769484
- Pax6 (paired box 6): Pax6<Sey-Dey>/Pax6<+> PMID:103464; Pax6<Sey>/Pax6<+> PMID:3794606; Pax6<Aey80>/Pax6<+> PMID:23592925
- Pknox1 (Pbx/knotted 1 homeobox): Pknox1<Gt(OST71835)Lex>/Pknox1<Gt(OST71835)Lex> PMID:16847320
- Pou2f1 (POU domain, class 2, transcription factor 1): Pou2f1<tm1Shrp>/Pou2f1<tm1Shrp> PMID:17140559
- Pxdn (peroxidasin): Pxdn<mhdakta048>/Pxdn<mhdakta048> PMID:24895407
- Pygo2 (pygopus 2): Pygo2<tm1.2Xdai>/Pygo2<tm1.2Xdai> PMID:17458864
- Rax (retina and anterior neural fold homeobox): Rax<ey1>/Rax<ey1> PMID:640224
- Rdh10 (retinol dehydrogenase 10 (all-trans)): Rdh10<trex>/Rdh10<trex> PMID:17473173; Rdh10<tm1.1Ics>/Rdh10<tm1.1Ics> PMID:21930923; Rdh10<tm2Ics>/Rdh10<tm2Ics> PMID:21930923
- Sipa1l3 (signal-induced proliferation-associated 1 like 3): Sipa1l3<Gt(EUCE0020a11)Hmgu>/Sipa1l3<Gt(EUCE0020a11)Hmgu> PMID:26231217
- Sox1 (SRY (sex determining region Y)-box 1): Sox1<tm1Vep>/Sox1<tm1Vep> PMID:9512512; Sox1<tm2Vep>/Sox1<tm2Vep> PMID:15882093
- Spns2 (SPNS lysolipid transporter 2, sphingosine-1-phosphate): Spns2<tm1a(KOMP)Wtsi>/Spns2<tm1a(KOMP)Wtsi> PMID:24652767
- Tbc1d20 (TBC1 domain family, member 20): Tbc1d20<bs>/Tbc1d20<bs> PMID:24239381
- Tbc1d32 (TBC1 domain family, member 32): Tbc1d32<bromi>/Tbc1d32<bromi> PMID:20159594
- Tcm (total cataract with microphthalmia): Tcm/Tcm PMID:16104381
- Tfap2a (transcription factor AP-2, alpha): Tfap2a<tm1Will>/Tfap2a<tm1Will> PMID:9918694; Tfap2a<Mhdador>/Tfap2a<Mhdador> PMID:15181535
- Trpm3 (transient receptor potential cation channel, subfamily M, member 3): Trpm3<em1Alsh>/Trpm3<em1Alsh> PMID:33484482; Trpm3<em1Alsh>/Trpm3<tm1Lex> PMID:33484482; Trpm3<tm1Lex>/Trpm3<tm1Lex> PMID:33484482
- Vsx2 (visual system homeobox 2): Vsx2<or-J>/Vsx2<or-J> PMID:827941; Vsx2<tm1.1Itl>/Vsx2<tm1.1Itl> PMID:23028343; Vsx2<tm1.1Eml>/Vsx2<tm1.1Eml> PMID:23028343; 1 more

Identifier: MP:0001306
Synonyms: decreased lens size; microphakia; reduced lens size
Parent terms: is a abnormal lens morphology
